Organism: Rattus norvegicus
Source: Rat Genome Database disease ontology annotations
Evidence codes: ISO sequence orthology

Genes annotated directly (1):
- Mycn (MYCN proto-oncogene, bHLH transcription factor): ISO from OMIM; ISO from ClinVar PMID:15821734

Disease: Megalencephaly-Polydactyly Syndrome
An autosomal dominant disorder characterized by megalencephaly, ventriculomegaly, postaxial polydactyly, and, notably, neuroblastoma during infancy. Caused by heterozygous mutation in the MYCN gene on chromosome 2p24.
Identifier: DOID:9008200
Synonyms: MPAPA
Parent terms: is a neuroblastoma; is a Postaxial Polydactyly; is a Macrocephaly; is a Ventriculomegaly
